CHiP SMAD1-18555785
Mus musculus, Enrichr library ESCAPE

Study: PMID:18555785
Set type: gene sets from embryonic stem cell studies: binding targets, perturbation responses, interactions and screen hits
Resource: http://www.maayanlab.net/ESCAPE/

Genes (610):
Cldn4, Mkrn1, Zmat5, Efnb3, Socs3, Hnrnpab, Trnau1ap, H4c9, Zfp607a, Fblim1, Phf21a, Dennd5b, Rps6kc1, F2rl2, Fubp3, Zfp1, Slc25a5, Dgke, Apln, Dido1, Ehf, Esrrb, Ftl1, Zfp57, Ube2z,
B3gnt7, Schip1, Tpd52, Txlng, Rnf166, Sox2, Tspan14, Plekhg6, Chic2, Hs6st1, Ankle2, F13b, Fnbp1, Dnah14, Fbxl8, Crmp1, Unc13d, Ankrd35, Adam23, Ccdc87, Krtap13-1, Ppp1r11, Gsx2, Nms, S1pr2,
1700024G13Rik, Ptch1, Arhgef18, Syncrip, Mea1, Slc72a1, Mmp9, Slc2a3, Glod5, Aldh1b1, Vcf1, Enpp3, Pex6, Actrt3, Fbxo15, Csnk1e, Polr1h, Ntn1, Resf1, Zfp219, Gm829, Ulk1, Thbs2, Wasf2, Nutm2,
Pml, Cldn1, Bbs1, Trp53, Slc20a1, Kit, Tlnrd1, Rcc1, Has2, Rragd, Map1s, Nudt4, Yars1, Insm1, Col14a1, Itga9, Tcp11l2, Cipc, Otx2, 40422, Ap3s1, Cdc25c, Ppp6c, Gls2, Sirt7,
Dapk3, Chkb, Bax, Fkbp4, Pramel6, Eps8, Adamts14, Aunip, H2ac15, Ndufaf1, Ppm1f, LOC380687, Kif5b, Dse, Tbx3, Zfp771, Apoc1, Trim47, Id3, 4933427D06Rik, Glyctk, Trim60, H4c3, Slc7a7, Mb,
Drc5, Tmem270, H2ac22, Msantd3, Fgfr2, Slc41a3, Pkd2, Kif21a, A730036I17Rik, Slc15a1, Dok4, Nxph3, Ina, Tuba1a, H3c8, Hsp90aa1, G3bp2, Slc25a16, Mnd1, Lyrm1, Gcsh, Txndc17, Mreg, Ppp2r2d, Mmp20,
AI597468, Tmem81, Ssr2, Tmem37, Spc24, Mcl1, Tbc1d13, Thtpa, Tcea1, Nectin2, Irf2bpl, Gja1, Cers6, Tmem108, Ccdc102a, Zfp335, Hpgd, H2ac4, Paqr7, Ecscr, A530053G22Rik, Fbxl9, Tcf3, Trh, Samd7,
Tmem184b, Cdsn, Stmn1, Gan, Arhgef2, H1f5, Hsf4, H3c3, Rab42, Pon2, Plekhg4, Pcyt2, Etl4, Cenpl, Khdrbs1, Vpreb1a, Apoe, X99384, Lep, AI481105, Adgre5, Anp32a, Myl6b, Sall4, Prom1,
Gpr19, Syt9, H2bc22, Tmem154, Osbpl10, Esyt1, H4c12, Styxl2, Ifnar2, Cc2d1a, Med23, Aspscr1, Cldn13, Rbsn, Zic3, Slc25a45, Txnip, Pik3r5, Sat2, Aebp2, Bcas2, Or2h2, Slc12a4, Wrap53, Xrcc1,
Plscr1, Kdm3b, BC037112, Galk1, Glud1, Rrn3, Smad7, Nono, Ep400, Prss16, F2r, Rif1, Rhof, Il17rb, Lrp10, Bach1, D630039A03Rik, Dnajb3, Ankrd6, Rel, Cd38, Cdt1, Zfp532, Orc5, Wdr20,
Mtcl1, Epop, Mapk9, Ms4a1, Htr5a, Mcm3, Dnah2, H4c4, Bfsp2, Gtf3c5, Atp9a, Bclaf1, Psmb10, H1f1, Spata4, Zmiz2, Oaz3, Rock2, Hpca, AK122525, Ntmt1, Ifitm5, Slc31a2, Spats1, Chd1,
Fxyd6, Klf9, Dock7, Zfp37, Zfp36l1, Lcat, Cbfa2t2, Gemin7, Eef1b2, H1f3, Casq2, Xpnpep2, Map4k4, Tubb2a, Shld2, Trip12, Jam2, Mical1, Celf3, Lekr1, Pak4, Grm4, Cdc42ep3, Zbtb37, Ino80,
Alg6, Zfp563, Egr1, Ifitm1, Rab6b, Elavl4, Ccdc124, Spen, Upp1, Ncor1, Unk, Dnmt1, Krtap13-20, Pitpnm3, Slc17a2, Phaf1, Rmnd5b, H2bc11, Runx1t1, Mnat1, Barx2, Milr1, Trim71, Cspg5, Nfkbia,
Gata1, Pycr1, Top3b, BC006662, Tmeff1, Zfp59, Tdh, Qki, Gpx4, Immp2l, Shank3, Mfsd2b, Zfp763, Zdhhc18, Gnas, Klf13, Clcn6, Phc1, Lef1, BC003885, H1f6, Zfp296, Ptcra, Ifitm2, Or5au1,
H3c11, H2ac12, Cd300e, Rcor2, Got1l1, Smad6, Twf2, Rpl7l1, Khdc3, Scyl1, Pithd1, Zfhx2, Gmeb2, Mip, Gtf2i, Rpl41, Pigz, Itfg2, Icam4, Zbtb45, OTTMUSG00000013918, Ankrd34a, E330034G19Rik, Actr2, Hexb,
Cd2bp2, Nucks1, Mrpl51, H3c1, Uqcr11, H3f3b, Ptch2, Gsn, Arrdc2, Six1, Eif4a1, Cfap206, Tfcp2l1, Slc17a9, H4c8, Adgrg5, Rbbp5, Dcun1d3, Cldn3, Reep3, Itprid1, Sulf2, Hrh2, Gpa33, Cox8a,
Smim8, Lbh, Polr1f, Gli2, Klhdc3, Ankfn1, Scn5a, Mrpl39, Zgpat, Rab14, Ubb, Zfas1, Fscn1, Ptma, Ddit4, Srl, Lrriq4, Mafg, Duoxa1, Mrpl47, Ppp1r21, Txnl4a, Tbc1d25, Adipoq, Ddc,
Mbtps2, Uba5, Csrp1, Kdm1a, Phf8l, Csad, Tead1, Uso1, Mybl2, Grhl3, Pus1, Rbpj, Pdgfc, Gadd45g, She, Hnrnpr, Fgf17, Icam5, Tigd2, F2rl1, Zbed4, Chek2, Gm525, Cpsf4l, Pou4f2,
Hoxb13, Hap1, Gm6787, Mrpl9, Arsa, A3galt2, H2bc3, Gtf3c3, Itpka, C80913, Adrb3, Lrrn2, Tfap2c, Trim38, Zfp740, Rd3, Ppia, Klf2, Nr5a2, Psen1, Plppr1, Zfp667, B3gnt2, Vnn3, Zfp459,
Lime1, Nkx6-1, Eif4a2, Arpp19, Fhod1, Gid8, Zc3h11a, Rab25, Phox2b, Psmd12, Pawr, Slc25a4, Spmip9, Efhd1, BC057893, Morc1, Mpdu1, Lrrc52, Uqcr10, Fkbp10, Acsl1, Ano10, E2f2, Pias3, Nodal,
Tuba1c, Mtmr12, Klc4, Vwa3b, Rpgrip1, Utf1, H1f2, Cd68, Dmtn, Enc1, Plscr1l1, Mthfd1l, Spata6l, Cripto, Cobl, Ctrl, Acp6, Alkbh4, Tspyl1, Paqr8, Rbmxl1, Psors1c2, Tomm40, 1700030J22Rik, Eif4ebp1,
H2bc12, Pou5f1, Ubxn2a, Fbxo5, Frem2, Icam1, Fam3d, Adnp, Atp1b1, 3110009E18Rik, Cdkn1b, Ckap4, Setd1b, Psmb3, Agtrap, Mbd3, Gjc1, Tmem131, Zfp553, Nol3, Hsp90ab1, Il6st, Btbd9, Lrrc34, Macroh2a2,
Fam124b, Acp7, Ccnt2, Eef2, Jarid2, Dlc1, Prl4a1, AI413582, Tnfsfm13, Ric8b, Meox1, Atg4c, Ascc1, Zfp280b, Btn2a2, Slc39a14, Sgk1, Zfp638, Endog, Cel, Trmt13, Pecam1, Paxip1, Lrrc2, Senp3,
Taf5, Tsc1, Trim28, Slc2a1, Dus2, Porcn, Mycn, Notum, Slc9a9, Mtdh, BC011248, Slain2, Dna2, Atp11b, H4c6, Rbm14, H4c2, Cgnl1, Lifr, Zdhhc12, Arl15, Get4, Pigb, Mapk1ip1, Chka,
Spp1, Rapgef1, Tec, Ruvbl2, Kifc3, Mllt6, Msh6, Lemd1, Spag6, Cmklr2
